Disease: craniosynostosis 1
Species: Drosophila melanogaster
Database: Alliance of Genome Resources disease annotations
Description: A craniosynostosis that has material basis in heterozygous mutation in the TWIST1 gene on chromosome 7p21.
Identifier: DOID:0061010
Synonyms: craniosynostosis type 1; CRS1; TWIST1-related craniosynostosis
Parent terms: is a autosomal dominant disease; is a craniosynostosis
Evidence codes: IEA electronic annotation

Associated genes (1):
- twi (twist): implicated via orthology, IEA based on TWIST1 (Hsa)
